osteogenesis imperfecta type 1
Rattus norvegicus, Alliance of Genome Resources disease annotations

An osteogenesis imperfecta that is characterized by bone fragility and blue sclerae and has material basis in dominantly inherited mutations in the COL1A1 gene on chromosome 17q21.33 or the COL1A2 gene on chromosome 7q21.3.

Identifier: DOID:0110334
Synonyms: OI1; OI type I; osteogenesis imperfecta, COL1A2-related; osteogenesis imperfecta tarda; osteogenesis imperfecta, type 1A; osteogenesis imperfecta type 1, mild
Parent terms: is a autosomal dominant disease; is a osteogenesis imperfecta; is a dentinogenesis imperfecta
Evidence codes: IEA electronic annotation

Associated genes (1):
- Col1a1 (collagen type I alpha 1 chain): implicated via orthology, IEA based on COL1A1 (Hsa), Col1a1 (Mmu)
